Organism: Drosophila melanogaster
Source: FlyEnrichr library GO Biological Process GeneRIF
Set type: genes linked to the term through PubMed papers that mention both

Genes (10):
- VGlut (Vesicular glutamate transporter)
- AGO1 (Argonaute-1)
- otu (ovarian tumor)
- CG3251 (uncharacterized protein)
- trp (transient receptor potential)
- hh (hedgehog)
- ninaE (neither inactivation nor afterpotential E)
- Nmdar1 (NMDA receptor 1)
- Scr (Sex combs reduced)
- Csas (CMP-sialic acid synthase)

Set: aspartate catabolic process (GO:0006533)
